GO term: regulation of chronic inflammatory response
Species: Homo sapiens
Database: Gene Ontology annotations
Description: Any process that modulates the frequency, rate, or extent of a chronic inflammatory response.
Identifier: GO:0002676
Parent terms: is a regulation of inflammatory response
Regulates: regulates chronic inflammatory response
Child terms with annotated genes: negative regulation of chronic inflammatory response (1)
Aspect: biological process
Evidence codes: TAS traceable author statement

Genes annotated directly (1):
- CCL5 (C-C motif chemokine ligand 5): involved in, TAS PMID:10488085

Further genes annotated to more specific terms (1):
TNFAIP3
